Nucleotide salvage
Rattus norvegicus, Reactome, Enrichment Map gene sets

Identifier: 10183939
Note: members projected from human orthologs

Genes (22):
- Tk2 (thymidine kinase 2)
- Uckl1 (uridine-cytidine kinase 1-like 1)
- Dck (deoxycytidine kinase)
- AC112350.1
- Gmpr (guanosine monophosphate reductase)
- Cda (cytidine deaminase)
- Uck2 (uridine-cytidine kinase 2)
- Dguok (deoxyguanosine kinase)
- Gmpr2 (guanosine monophosphate reductase 2)
- Adk (adenosine kinase)
- Ampd1 (adenosine monophosphate deaminase 1)
- Upp2 (uridine phosphorylase 2)
- Ampd2 (adenosine monophosphate deaminase 2)
- Pudp (pseudouridine 5'-phosphatase)
- Upp1 (uridine phosphorylase 1)
- Pnp (purine nucleoside phosphorylase)
- Ampd3 (adenosine monophosphate deaminase 3)
- Aprt (adenine phosphoribosyl transferase)
- Uck1 (uridine-cytidine kinase 1)
- Tymp (thymidine phosphorylase)
- Hprt1 (hypoxanthine phosphoribosyltransferase 1)
- Ada (adenosine deaminase)
